Organism: Rattus norvegicus
Source: Alliance of Genome Resources disease annotations
Evidence codes: IEA electronic annotation

Associated genes (15):
- Borcs8 (BLOC-1 related complex subunit 8): implicated via orthology, IEA based on BORCS8 (Hsa)
- Cask (calcium/calmodulin dependent serine protein kinase): implicated via orthology, IEA based on CASK (Hsa)
- Fdxr (ferredoxin reductase): implicated via orthology, IEA based on ARH1 (Sce)
- Mcat (malonyl-CoA-acyl carrier protein transacylase): implicated via orthology, IEA based on MCAT (Hsa)
- Mecr (mitochondrial trans-2-enoyl-CoA reductase): implicated via orthology, IEA based on MECR (Hsa)
- Mief1 (mitochondrial elongation factor 1): implicated via orthology, IEA based on MIEF1 (Hsa)
- Opa1 (OPA1, mitochondrial dynamin like GTPase): implicated via orthology, IEA based on OPA1 (Hsa), Opa1 (Dme), Opa1 (Mmu), opa1 (Dre)
- Rpl24 (ribosomal protein L24): implicated via orthology, IEA based on Rpl24 (Mmu)
- Rpl24l1 (ribosomal protein L24 like 1): implicated via orthology, IEA based on Rpl24 (Mmu)
- Sdha (succinate dehydrogenase complex flavoprotein subunit A): implicated via orthology, IEA based on SDHA (Hsa)
- Slc44a1 (solute carrier family 44 member 1): implicated via orthology, IEA based on SLC44A1 (Hsa)
- Snf8 (SNF8 subunit of ESCRT-II): implicated via orthology, IEA based on SNF8 (Hsa)
- Ssbp1 (single stranded DNA binding protein 1): implicated via orthology, IEA based on SSBP1 (Hsa)
- Tbce (tubulin folding cofactor E): implicated via orthology, IEA based on TBCE (Hsa)
- Wfs1 (wolframin ER transmembrane glycoprotein): implicated via orthology, IEA based on WFS1 (Hsa)

Further genes annotated to more specific terms (70):
Cep290 Rpgrip1 Prpsap1 Igf1 Cisd2 Wdr19 Nr2f1 Rdh12 Vamp1 Tmem218 Iqcb1 mt-Nd4 Sod2 Rab3gap1 Parl Aco2 Prps1 Sec31b Rbmx Polg2 Tuba4a Klc2 Opa3 Apoa4 mt-Nd2
Kif1c Rbmxl1 Sdccag8 Nphp1 mt-Nd4l Timm8a1 Znhit3 Coq4 mt-Nd3 mt-Nd6 Ift54 Nphp4 Rab3gap2 Tp53 Sacs Fdx2 Sec31a Afg3l2 Chp1 Ankfy1 Prickle3 Rab18 LOC120102456 Prpsap2 Afg3l1
Nkx6-2 Tmem126a Mtpap Prps1l3 Timm8b mt-Nd5 mt-Atp6 Timm8a2 Yme1l1 mt-Nd1 Tbc1d20 Rtn4ip1 Ephx1 Dnm1l Timm8a1-ps1 Antxr1 Prps1l1 Timm13 Chp1l1 Mars2

Disease: optic atrophy
An optic nerve disease that is characterized the death of the retinal ganglion cell axons that comprise the optic nerve.
Identifier: DOID:5723
Synonyms: atrophy of optic disc
Parent terms: is a optic nerve disease; is a Atrophy
Child terms with annotated genes: deafness-dystonia-optic neuronopathy syndrome (5); infantile cerebellar-retinal degeneration (1); spastic ataxia (13); Warburg micro syndrome (4); SPOAN syndrome (1); mitochondrial DNA depletion syndrome 16B (1); Halperin-Birk syndrome (2); episodic mitochondrial myopathy with optic atrophy and reversible leukoencephalopathy (1); PEHO syndrome (2); X-linked mental retardation Gustavson type (2); childhood-onset dystonia with optic atrophy and basal ganglia abnormalities (1); 3-methylglutaconic aciduria type 3 (1); Behr syndrome (1); Hereditary Optic Atrophies (44)
